Regulation of Attachment of Spindle Microtubules to Kinetochore (GO:0051988)
Homo sapiens, Enrichr library GO Biological Process 2026

Set type: genes annotated to a Gene Ontology biological process
Resource: http://www.geneontology.org/

Genes (14):
- APC (APC regulator of Wnt signaling pathway)
- CCNB1 (cyclin B1)
- CDC42 (cell division cycle 42)
- CDK1 (cyclin dependent kinase 1)
- ECT2 (epithelial cell transforming 2)
- KNSTRN (kinetochore localized astrin (SPAG5) binding protein)
- KNTC1 (kinetochore associated 1)
- NEK2 (NIMA related kinase 2)
- RACGAP1 (Rac GTPase activating protein 1)
- RCC2 (regulator of chromosome condensation 2)
- SIRT2 (sirtuin 2)
- SPAG5 (sperm associated antigen 5)
- ZW10 (zw10 kinetochore protein)
- ZWILCH (zwilch kinetochore protein)
